Kinase: DDR1 (discoidin domain receptor tyrosine kinase 1)
Organism: Homo sapiens
Source: KEA3, PhosD.All library
Content: substrates predicted by PhosD

Predicted substrates (162):
ABL1, AHR, AKAP13, AKT1, AKT2, ALX4, APC, ARNT, ASB14, ASB17, ATF2, ATM, ATR, ATXN10, AURKA, AURKB, BCL11A, BCL11B, BRAF, CACNB2, CAMK1, CAMK1D, CAMK4, CAMKK2, CDK16,
CDK2, CDK6, CDK7, CHD3, CHD7, CHEK1, CHUK, CLTC, COPG1, CRK, CSK, CSNK1D, CSNK1E, CSNK1G2, CSNK2A1, CTNNB1, DDR1, DNMT1, DYRK1A, DYRK1B, ECT2, EEF2K, EGFR, EGR2, EPAS1,
EPB41, ERBB2, EZH2, FEM1B, FMNL1, FOXP1, FRS2, GPRASP1, GRB2, GRK2, GSK3A, GSK3B, HHEX, HIC1, HIF1A, HOXA3, HOXC4, IGF1R, IKBKE, IRS1, JUP, KCNH2, KDM1A, KLF1, KLF8,
LATS2, LCK, LIMK1, LRRK2, MAP2K1, MAP3K3, MAPK1, MAPK3, MAPK6, MEOX1, MMS19, MTA1, MTA2, NCK2, NEK9, NF2, NFKB1, NOXA1, NUP50, ORC1, PAX3, PAX6, PDPK1, PER2, PER3,
PHB1, PHOX2A, PLCG1, POU2F1, POU3F2, POU3F3, POU5F1, PPP1R10, PPP1R13L, PPP2R1A, PRKACB, PRKACG, PRKCA, PRKCE, PRKD2, PRKDC, PRRX1, PRRX2, PTPN13, RAD18, RAF1, RANBP1, RANBP2, RANBP3, REV1,
RIC8A, RIPK2, RIPOR2, RPS6KA1, RPS6KA2, RPS6KB1, SGK1, SH3GLB1, SH3KBP1, SHANK1, SHC1, SIK1, SIX3, SNAP23, SNAP25, SORBS3, SOX10, SOX2, SP1, SPTBN1, SRC, SRPK1, STK11, SUZ12, SYK,
TERF2IP, TLK1, TRIP10, ULK2, UPF2, VASP, WT1, XPO1, XPO7, ZEB2, ZFPM2, ZNF827
